Organism: Bos taurus
Source: Gene Ontology annotations
Aspect: biological process
Evidence codes: IBA biological aspect of ancestor; IEA electronic annotation; ISS sequence or structural similarity

Genes annotated directly (8):
- ASB11 (ankyrin repeat and SOCS box containing 11): involved in, ISS
- ATF4 (activating transcription factor 4): involved in, ISS
- DDIT3 (DNA damage inducible transcript 3): involved in, ISS
- EIF2AK3 (eukaryotic translation initiation factor 2 alpha kinase 3): involved in, ISS; IEA
- OS9: involved in, IEA; IBA
- QRICH1 (glutamine rich 1): involved in, ISS; IEA
- XBP1 (X-box binding protein 1): involved in, ISS; IEA
- YOD1 (YOD1 deubiquitinase): involved in, ISS; IBA

Genes annotated directly: involved in, IEA (13):
- A0AAF6Z7L1
- AATF (apoptosis antagonizing transcription factor)
- AMFR (autocrine motility factor receptor)
- BHLHA15 (basic helix-loop-helix family member a15)
- CREB3 (cAMP responsive element binding protein 3)
- DNAJC3 (DnaJ heat shock protein family (Hsp40) member C3)
- ERLEC1
- ERN1
- ERN2
- PARP16 (poly(ADP-ribose) polymerase family member 16)
- PTPN1 (protein tyrosine phosphatase non-receptor type 1)
- RNF7 (ring finger protein 7)
- SIRT1 (sirtuin 1)

Genes annotated directly: involved in, IBA (7):
PARP8, SERP2, HERPUD2, SERP1, ERO1A, ERO1B, SELENOS

Genes annotated directly: involved in, IBA; IEA (6):
- WFS1 (wolframin ER transmembrane glycoprotein)
- CDK5RAP3 (CDK5 regulatory subunit associated protein 3)
- HSPA5 (heat shock protein family A (Hsp70) member 5)
- DERL1 (derlin 1)
- DERL2 (derlin 2)
- DERL3 (derlin 3)

Further genes annotated to more specific terms (7):
- A0AAA9TIB6
- DNAJC10 (DnaJ heat shock protein family (Hsp40) member C10)
- EIF2S1 (eukaryotic translation initiation factor 2 subunit alpha)
- NFE2L2 (NFE2 like bZIP transcription factor 2)
- RPAP2 (RNA polymerase II associated protein 2)
- TSLIG1 (tRNA splicing ligase complex subunit 1)
- VAPB (VAMP associated protein B and C)

GO term: endoplasmic reticulum unfolded protein response
The series of molecular signals generated as a consequence of the presence of unfolded proteins in the endoplasmic reticulum (ER) or other ER-related stress; results in changes in the regulation of transcription and translation.
Identifier: GO:0030968
Synonyms: ER unfolded protein response; erUPR
Parent terms: is a response to endoplasmic reticulum stress; is a intracellular signal transduction; part of cellular response to unfolded protein
Child terms with annotated genes: IRE1-mediated unfolded protein response (9); PERK-mediated unfolded protein response (6); ATF6-mediated unfolded protein response (1)
